Organism: Homo sapiens
Source: KEA3, PIPs library
Content: binding partners predicted by PIPs

Interacting proteins (7):
JAK2, SYK, CSK, NCK2, TYK2, POLR2A, BTK

Kinase: PASK (PAS domain containing serine/threonine kinase)
